Term: fetus
Species: Homo sapiens
Database: TISSUES (Jensen lab), knowledge channel; confidence from 1 to 5
Description: An unborn or unhatched vertebrate especially after attaining the basic structural plan of its kind; specifically: a developing human from usually three months after conception to birth.
Identifier: BTO:0000449
Parent terms: is a embryonic structure
Child terms with annotated genes: fetal membrane (3); placenta (3083); umbilical cord (92)
Aspect: BrendaTissueOBO

Genes annotated directly: confidence 4, UniProtKB-RC (3103):
VGF, CLDN14, CFAP410, CHURC1-FNTB, XCL2, SHB, SLC25A3, ZNF114, GALNT18, DCPS, MBNL3, CCNE1, TAF10, TMEM80, CAMKK2, HPSE, SERINC3, TRIM58, POLM, TMEM86B, BABAM1, IL10RA, ADRB1, FYN, WASHC3,
NCSTN, SP6, MED6, DAB2, CLC, USP42, TMEM41A, REEP3, FEM1B, GNB2, POLR2K, SLC52A1, PLEKHA7, ZNF160, CANX, GHRL, GIGYF1, COX7A2L, PITRM1, PPP1CA, STAR, DEPDC1, GJA4, P2RY6, RHBDF1,
CTNNB1, RPS3, FAXDC2, NAV2, ZNF415, PDLIM2, TGFBR3, RNF20, DDX41, WDR73, DDX21, AGFG2, PNISR, LUC7L3, LYPLAL1, RPAIN, LEFTY2, TM2D3, PBLD, LTN1, SPSB2, FBXO34, ECHDC3, FAM3B, CTSS,
PDIA3, RPS15A, USP46, MFSD2A, IMP3, PI4K2B, SYNM, PTGDR2, CCN2, PLSCR3, IL37, TDRD3, PTPA, CXCL9, GATA2, IFRD2, TMEM14C, CDC14A, E7EVK2_HUMAN, LOXL2, TMED3, RAP1B, HMGA1, ZNF358, ATP1B3,
MMADHC, GUCA2A, RPS15, TIMM9, SLC6A6, HYPK, PHLDA3, ZBTB21, FAH, SLC9A6, TYMP, TMEM117, PLS3, NBEAL2, COMMD10, STOX1, TLR7, DDX19A, METTL5, INMT, PGA5, LNX1, ANXA4, TRUB2, TOR2A,
FNTA, DNMT3L, LOXL4, ALAD, TGIF2, ADNP2, HOOK1, SLC39A3, PLEKHH2, SELE, UBP1, AURKC, CFL2, SPINT3, GDI2, GORASP1, SLC39A9, HS6ST2, TPP1, EIF4E, SERPINA1, IKBKG, HNRNPH3, HTRA4, QARS,
SETD3, TPD52L2, LPCAT4, SH3GLB1, YWHAQ, WWP2, SUMF1, SLC2A11, ILF3, RBM12, MOS, MCOLN1, COQ10B, CORO6, PSD4, CTAG2, ELOB, KCTD3, DIO2, LAMP1, STK17A, LCMT1, PALLD, RSBN1L, HRH1,
SPOP, MR1, SH3BP4, INSL4, AP5S1, ERLEC1, FBLN5, DLX4, S100P, RBM10, DLX3, RPL9, SMAD6, SMAD4, WNT10B, ACVR1B, BCHE, RNF214, VGLL4, SLC8A1, TIMP3, ZNF551, HLCS, C1QTNF6, RAB15,
AKTIP, ARL1, NKAP, FGF8, D2HGDH, GANC, GTF3C3, WNT10A, SLC41A2, SDC1, RGS2, UBASH3B, HM13, ERRFI1, USP48, PRR16, NMRK1, CSNK1A1, SNF8, NUDT21, VCAN, PTN, PCMTD2, SPIN2B, LMNB1,
ARHGAP12, RAB6A, PAPPA-AS1, ZNF530, RACGAP1, NMNAT1, MORN3, ACOT7, B3GNT3, KLF4, GAL3ST4, SLC19A2, APOL1, BBS2, PI4KA, RNH1, RUSC1, NFIL3, ARRDC3, ADI1, OGFOD2, NOTCH2NLA, COPS7A, CCPG1, HSPBAP1,
VWA1, DNAH1, RPS16, RBPMS, CCNB1IP1, MAGED1, PTCD1, GPR20, PHF1, SUDS3, RUVBL1, NSUN4, PHC2, UBE2I, SLC27A2, AADACL3, ENPP1, MT-CO2, GDPD3, G2E3, WNT6, PARD3, RPS24, HAAO, OTOF,
ASCC1, PTRH2, FCGR2B, RPS7, NAF1, FIBP, GINS4, CCN1, DPP4, AMPQ_HUMAN, IER3, ZDHHC18, PDE6D, GATA3, EPCAM, TMEM74B, YTHDF2, LRRC32, TET2, TLL1, TMEM154, TBXA2R, FGD6, DDC, CHD3,
TDP2, TMIGD2, RFK, EIF4EBP1, POGLUT3, MT-ATP8, PCOLCE, UGDH, DSCC1, IGBP1, AMPD2, THRB, STARD7, RGS19, FAABTP, TUT7, NR1H3, MAOA, TAC3, MPV17L2, ACTL6A, FKBP1A, FAR2, SIRPB1, ALKBH4,
KMT5B, PFN1, MANSC1, ACD, KDELR2, AKAP12, ANGPT2, TMED7, PLCB1, CCAR2, SRPX2, IMP4, GSTZ1, MGMT, XRCC6, ING4, CAPN2, GLB1, FUBP3, CASKIN2, USP30, MMP11, KLF6, LRPPRC, BCL6B,
ACTR1B, RPS3A, INSIG1, PRDM16, RNF113A, NCOA2, SOX15, TEAD2, HS3ST3B1, ITPKC, LAMC2, SP140L, MRGPRF, EMCN, CDCA7, FGF5, PLPBP, RNF44, PSMA1, PPARG, MYLIP, SLC25A24, KYAT3, MINDY1, ENTPD6,
ABHD17C, NEMF, PLPP7, KRT8, SYTL5, ABCF3, FCHO2, POLL, PSME3, DDX18, HOXB8, CLEC2D, ENAH, BAZ2A, LARP4, ZNF7, EXPH5, PTPRG, HK1, MT-CO1, IRX4, WNT16, NEK2, PJA2, PDE5A,
UBE2W, PIGH, NUMB, RSBN1, COL5A3, TAOK3, ATRAID, LRIG1, RPS20, NUP58, TAOK1, DHX15, CIRBP, GPR183, TRIM6, USP2, ZNF544, DDX20, MED13L, TMEM39B, SLC30A7, PAXBP1, CAPN1, PKIB, CHAT,
ISM2, MAGT1, ZMYM4, EXT1, CHST1, APOL6, IFI30, GCM1, ZNF682, DEPP1, HNRNPM, MKRN1, OAT, E2F5, AHR, FAM50A, TMBIM6, RNF19A, PLK3, LRP8, PLEKHF1, INPP5A, DET1, RMP64, GPX1,
KLF5, USB1, COG3, ANTXR1, CDH5, CHD7, AGTR2, LIMK2, ACBD4, H4C15, GBP1, ZNF85, SLC4A9, SMAD1, TSG101, SORBS1, ANO6, GAK, EIF4G1, MARCHF7, GP1BA, NIPAL3, LIMD2, ZNF775, GFM1,
SLC9A8, USP21, RCN2, MBD5, NHERF2, SERPINB2, PCNA, RHCG, RPS6KB1, PLAUR, TGOLN2, FBXO27, SLC7A5, STK17B, ZNF668, POMGNT2, PPP1CC, PAIP2, LDHA, SMAD2, B4GALT1, TAGLN2, MAP2K5, PYGL, CEP57,
POLI, PEPD, PCCB, HS2ST1, CARHSP1, LRIF1, FYTTD1, TGFB3, PHLDB1, NDUFAF1, ALDH7A1, TMEM182, RHOBTB1, TMEM25, FADD, TYMS, OSCP1, MEIS1, ZNF91, NIPAL1, PLAC8, RNASEL, IGF1R, EPS8L2, RPS4Y1,
CEP250, MED4, CDH1, ACP5, PPRC1, CYB5B, DAPK1, SLC25A32, GAR1, NIFK, ARHGAP45, NES, MLF2, GULP1, RNF126, SPHK2, GPX3, METAP2, LARP1, DCD, RPS27A, ST6GALNAC3, OPHN1, COL4A1, MIDN,
RAB3GAP1, ERMARD, SEC31A, TSPYL2, ASB1, PUM2, TMEM177, ZNF184, LAD1, FUCA2, ZFAT, RNF135, TSPAN14, PMEL, WDR1, SIRPG, MAPK14, WBP11, TNKS2, SDHA, UXT, ZNF76, CLOCK, GNMT, NDRG1,
ASTE1, GLS, TRAM2, DGKE, CMTM7, IL36RN, GDAP2, FTL, DENND2D, CMKLR2, YEATS2, IQGAP1, DSC2, DIDO1, CENPN, HNRNPUL1, S1PR3, MDH1, H3BMM0_HUMAN, ELOVL6, THOP1, DUSP9, RBM7, QKI, LIMA1,
FOXB1, ZNF71, ABR, KARS1, TRMT61B, USP10, APOBR, MYADM, ATAD3B, BMP7, SLC39A1, CYP11A1, NAGK, WWC1, AGFG1, UXS1, ARPP19, ZBTB41, COG4, DIP2A, EDARADD, CLDN6, OSBP2, BLOC1S6, MAT2B,
PTPRC, ACTG1, MFAP3, GLTP, TTC14, GHR, USP15, CSGALNACT1, UBN1, RBCK1, BRWD1, SMN1, CTPS2, FRZB, PRKRA, NAPRT, SYT8, CPOX, HS3ST5, LAS1L, SLC7A1, AHNAK, OLAH, JHY, SFTPD,
ATP4A, PDF, SNRNP200, ARMCX2, ADA, DHRS12, PLGRKT, QRSL1, ARF3, GALNT11, MMP15, SVEP1, AFF2, COL5A2, CSH1, RPL30, P2RX1, KIF1B, PAICS, TSEN2, ALG2, PTBP1, TNFRSF25, CHCHD7, RPS6KA3,
MRPL42, GH1, LAMTOR3, SLC22A11, SLC29A3, FCGR3B, ANAPC4, TTC3, AGTPBP1, TBC1D3, ALDH3B2, HBS1L, CDC5L, SYNJ1, KRT18, SHISA5, GMPR2, TRMT61A, CNNM2, INTS6, BRAT1, CISH, RAD18, TCEAL4, EPS8,
PYCR1, SEPHS1, PRKDC, MYEF2, PTPN6, RAB13, PRR13, MAPK6, CNTRL, PRKAR2A, GUCA2B, MLH1, AP1M2, MRPL28, SLC38A9, KLHL25, PLEKHH1, ZNF449, IGFBP1, CD300LG, TACC2, SLC3A2, PAIP1, VPS16, IRAK1,
HDLBP, L3MBTL2, ARL2, CNTN2, NUDT5, SLC16A10, NEK3, TMEM106B, CSN2, KANSL3, USP25, PSG2, FAM171B, MBTPS1, SLX1A, MYL12B, GPER1, MEAK7, RAB14, MT-ND2, SRSF1, DPP3, CLPP, VIT, FBXO25,
RAI14, CST3, TACSTD2, SGCD, EXOC2, PITX1, SLC12A6, TPGS1, HIF1A, CERT1, NOA1, MASP1, EIF3K, ACBD3, ARL5A, SMPDL3A, HOXB2, EGFLAM, PLBD1, LIN7C, STS, PSG1, OCM2, MOB1A, LRRC8E,
CRK, TMPRSS13, PRKG1, G3BP1, PVR, SCOC, SELPLG, PPP2R5C, HERC6, SSB, TNFRSF12A, VDR, PPHLN1, SENP8, APOL3, ZNF84, KDF1, SNX27, UTP15, EBP, FCGRT, PKP2, EDN1, STK38, HSP90AA1,
COMMD8, ABHD13, EXOSC2, SLC7A4, CEP290, RAB29, GBP4, ASF1A, SPPL2A, SEMA7A, MUC20, ADCK1, H4C14, PRMT7, CTTNBP2, HSD17B1, COPS4, RHOT1, ADCYAP1R1, ENOPH1, F5, ITLN1, PPP1R13L, NHP2, ACTB,
SLC35A3, FPGS, TCF21, ZNF765, SNX5, MSI2, GET4, ADRB3, MAFK, AKR1B1, NRF1, FSTL1, PWWP2B, FMOD, PCGF2, TTLL12, NRXN3, ABRAXAS2, NGDN, C6orf89, TRMT13, NANS, SUPT4H1, RPN2, COX4I2,
FKBP4, NOSIP, TMEM168, MYORG, MTUS1, MTAP, UFM1, CES1, APOL2, ENPEP, ZNF839, HMGCS1, RPS19, UBE2H, ARAF, IFT74, CKAP4, GDF15, ARHGEF15, CTDSP1, MEFV, BCAM, CSF3R, ZNF3, CBR4,
GOLGA5, EGFL6, CSE1L, COX4I1, PRXL2A, TBK1, SCAMP3, SOD1, JUNB, SWSAP1, LILRB4, GDF5, PLA2R1, SLC6A15, KRTAP26-1, CYRIA, CGNL1, FBXO5, PSMD6, ALG3, ZNF462, SRSF7, TDP1, HSPA12B, TGFBR2,
SH2D3C, SERPINB9, TXLNA, RBFA, GPR34, GLUD1, HYCC1, KLHDC2, PTPN1, ALKBH7, SINHCAF, TPST2, POLR2F, ITGA5, WNT5A, EIF3B, CMTR2, TSLIG2, SAP30BP, RPE, ZGPAT, PGM1, QRICH1, AMOT, PPP2CA,
EIF3G, HMGB2, KCNN4, COLEC12, DBNDD2, DYNLT3, CAAP1, MIA, SLC6A4, GPS1, AKAP19, UBC, ZYX, TPT1, EIF1AX, RAB21, DCAF13, ZNFX1, CFL1, MAL, UNKL, BZW2, SARS1, METAP1, CLK3,
NIPA2, YME1L1, FOXO3, SUMO1, XCL1, ALG6, ERVW-1, TMA16, ZNF703, EPN3, HMGN4, GLIS1, IFI6, ITGB3BP, HNRNPD, NID2, PRRG1, KMT2A, KCNQ5, TMEM115, HOXB3, HSPBP1, IL33R, HSD17B12, CAPN15,
POLR2H, BMF, GGT1, NFE2L3, HSPA8, C5AR2, TCEA1, PDXP, S100A11, P4HA3, XPO1, FGF2, UBE2K, SPTLC3, PDXDC1, RPS5, P2RY13, DIP2C, P2RY1, PSPC1, ADAMTS9, SNAP23, ERCC6L2, MTO1, SYNE1,
PRPF18, ACP1, FRS2, SMAD3, RPS4X, CDC42, ZXDC, TELO2, CNOT12, PDCD6, PTK7, ACSL4, EXTL3, PIGG, RRM1, CNOT7, VAMP7, PCSK6, ATP13A2, MCMBP, CDCP1, ESAM, BATF2, CHST3, GOLGA2,
COL5A1, LIFR, CORO2A, KDELR1, ARPC5L, AP3S1, DNAJC4, UCKL1, AFF1, HMGXB3, MS4A8, CCKBR, H4C2, CHPT1, PGM3, TCF7L2, OSBPL6, SEMA3F, DEGS1, TMEM144, FGD5, RPL32, PLOD2, DAG1, DUSP12,
GCNT2, CHAMP1, NDUFAF7, RNF138, ELP2, HMG20B, GGT5, TMEM205, EFCAB14, MAEL, DUSP5, RPS11, ZC3H14, MSANTD4, CSF2RA, POLR2J3, ZNF346, MYCBP, CYP7A1, SEC16A, NDST1, GNAQ, H4C5, DQX1, PPM1F,
MYO19, COL14A1, PRKD1, NPR1, OVOL2, SOAT1, ABRAXAS1, ARL6IP1, NOD1, COL18A1, CASK, S1PR1, YY1AP1, BMPER, GALNS, CAT, CRTAP, GPR157, NEK6, ZXDA, SORBS3, DOP1B, SRSF2, TCEA2, ACADVL,
LRPAP1, SRSF10, H4C11, LIN28A, TOPORS, ORMDL1, HAPLN1, PLSCR1, BRD4, GFER, KIAA0586, PSMB3, MOSPD1, EPX, SSBP3, CREG1, THUMPD3, SACK1H, MNX1, SMN2, WASH6P, IGFBP4, KDSR, TANK, WDFY2,
PPP4R3B, RARG, CCR7, TMUB1, MED14, CLEC3B, ZNF770, AGPAT5, MNS1, IDH3G, DCLRE1B, RPL7A, PHF10, AK2, IL1RAP, GMPR, ENSA, RSAD1, KIF15, ATF5, PRSS36, COPG1, CDK2, IFFO1, CA5A,
SOCS5, RAB7A, FUCA1, TRAPPC3, DSTYK, STAU1, PRELID3B, CCDC91, HTRA1, NKD2, ECHS1, SLC15A3, NR2C2AP, BAG3, PPP2R3B, RUSF1, SDR39U1, FASTKD3, H4C16, CSHL1, FN1, MYO1A, R3HCC1L, FAM162A, ABHD10,
CLEC1A, DACT2, SLC68A1, OLFML1, ALPK1, CDK5RAP3, MRPL13, PLAC9, CEP72, LSM14A, PGM2L1, VAMP1, FBXO3, LTK, NMUR2, TBC1D23, PGF, HNRNPC, RPS6, TIGD5, UNG, TACO1, TMEM192, PLPP3, KAT14,
UBE2D2, CMTM3, PGA4, ST3GAL6, PHLPP1, TOLLIP, SGCB, DUS4L, COL23A1, CD274, CENPC, EMSY, ARFGAP3, AP2M1, DNAJA1, STRADB, VPS8, MYL6, B3GNT2, AMD1, PTGS2, CSF1R, GPR82, RBFOX2, PAK4,
EIF2AK1, CALR, APRG1, HOXA7, FAM174B, BTN3A2, CEBPA, CTDP1, SNRNP40, MPI, GMPPB, ECI2, CD63, ZNF430, TMEM33, TNFSF10, ESRP1, RFT1, EME1, DRAM1, AOC3, SIDT2, TMC5, SYCP2L, STON1,
KLC3, FASTKD2, TCEAL1, SUCLA2, IL17RA, MFF, CRYBG1, RBM33, PEBP1, RAP2C, EDN3, SNX12, C9orf78, RBM3, PITX2, TWF2, CPQ, ABCB8, LYPLA2, GUSB, HNRNPA0, FARP2, SUPT6H, FRMD6, MMP14,
DNAJB14, SERBP1, PHYKPL, SULT2B1, ACE, SENP1, TNFRSF11B, ZNF350, WTAP, ATRIP, LGMN, FLYWCH1, RPS10, POLR1E, ZNF256, POU4F1, AGGF1, HDAC6, NRDC, MTX1, RPS12, EPHA1, ZNF83, NELFA, TRMT10B,
PPOX, EXOC7, AKAP11, GSR, DNAJB1, RAP2B, PTK2, CAB39L, DAAM1, TMEM128, GCNT1, RNLS, ATP6V0A1, TBC1D3F, ABI3, GBA1, MAPK11, FABP5, MED15, CEP20, WIPI2, TRIM43, KCNJ6, PRR11, SUSD6,
C1D, OSMR, IPO4, OGFOD3, NPS, HNRNPR, CCZ1B, WFDC1, MYO9B, TMEM87A, ENKD1, SGPP1, PUS3, URM1, NET1, MTERF1, PAF1, AUTS2, AARS1, SLC20A2, DLL4, RBM5, CCDC184, TXNRD1, VPS26B,
ACTN1, ATP1A1, CYSLTR2, DDB1, GXYLT1, KCNK5, COBLL1, COPS6, MEF2B, TIMM17B, CDK7, LPL, EVA1A, RIPOR1, ATF4, OSGEP, EOGT, ITGB3, PNCK, ELP5, OTUD6B, PRPH, FAM120A, CDKN1C, MSLN,
HOXB4, EVI5L, ITGBL1, NUCKS1, MYH9, CYP19A1, SDR9C7, CEBPD, PNMT, TUSC2, PSG3, GCGR, CMBL, RAB11FIP1, ZDHHC24, CFDP1, ZNF292, CSTB, PIR, STAT1, PDE4DIP, PGC, KIF5B, CD34, STYX,
B4DF76_HUMAN, GREB1L, GRAMD1C, ABHD2, MFSD2B, LIMS2, ESR1, PSG6, ATG4B, FAP, LOXL1, SUMF2, SLC52A2, CCNB3, LGALS13, PDCD6IP, IRF1, HDDC2, SH3BP5, FHL2, RARB, LAMB4, RBX1, HOXB6, KIFC3,
NPC1, IPO9, SLC13A3, CCNB1, ZNF549, POU1F1, UBAC2, CEP128, GALC, JAM2, ADSS1, NID1, FAU, ADGRG6, GNGT1, ZSCAN23, SLC23A2, HK2, GMPS, FBL, EPOR, SCIN, PIP4K2C, PIGT, EIF4A3,
ZNF614, SART1, EMC4, BRF2, SLC17A5, PAPOLG, DCXR, CTSB, RND3, SACM1L, ZNF500, CXCR2, PRSS23, CHFR, SLC39A8, MYOF, BTN2A1, TMBIM4, YIF1B, THEM6, PLXNA2, MYL9, CLN3, CMAS, NT5DC3,
GYG1, RRAD, DNAJC13, NTRK1, DISP1, ADAMTSL4, ANAPC1, NSUN2, EHHADH, SLC19A3, EIF3C, P2RY11, CENPO, PFDN5, CHMP1A, OLR1, STX4, RNASE1, ATOH8, ABTB2, KLHL5, STT3B, COMT, IFT43, UQCC3,
LYPD5, LRRC40, SPP1, CCN3, TSC2, MRFAP1L1, TNFRSF1A, LGALS1, METTL3, LHX2, PTPRD, CTBP2, MECR, PPP4R1, INSR, ALPP, DNAJC11, GSKIP, COL4A2, CALM3, FOXN2, BRCC3, MCM5, GALNT10, MCM2,
DYSF, NECAB3, RXFP1, RSL1D1, EHD2, MT-CYB, CREB5, CLINT1, MED23, SLC35C1, THSD4, NAB2, RAD54B, IGFBP2, CALCR, SNAP47, ARL4A, RBBP8NL, ANXA2, HSD11B2, FLT1, HSD3B1, SOX13, PPAN, PAPPA2,
ZFP42, EPC2, FOLR1, PAX4, MAFF, ORC2, CCDC136, NCCRP1, THPO, YTHDF1, ZBTB18, MGAT2, TMEM11, NHLRC3, CHTF18, TFPI2, PFKP, ACSL3, STARD8, RAB1B, CDIPT, AMOTL2, ZSCAN4, HNRNPLL, PECR,
HECA, ZNF395, SSU72, NUP133, ME2, MC5R, TXNDC11, C1QL1, HEY1, MAVS, TFDP2, COL3A1, SLC67A1, SAV1, ARHGEF1, PPP4R3A, SSR4, FN3KRP, TGM1, MCL1, SNRPG, GLIPR2, MAP2, EWSR1, RECQL,
GGTLC2, GPR31, HEMK1, MID1, ACOXL, CDK13, NECAP2, UBQLN2, UCN, KLF10, ACYP1, PDIA6, MRRF, SOX10, CEBPG, ATIC, GAN, KLF7, GCSH, JPT1, RNF149, KANSL2, TBC1D19, ZBTB6, CPD,
PDLIM1, CGB3, SP100, RPL22, DDB2, PARP2, MUM1, SNX4, NPAT, XPO5, GJA5, CPAMD8, SLC52A3, MPHOSPH8, TPM1, CNN2, STIM1, FGF3, PDLIM5, ADGRG1, NARF, ZNF235, PPDPF, SFSWAP, ATP13A3,
PDGFRA, COL6A2, ECI1, THOC3, SEPTIN6, ELK3, HPS1, LAMA2, LACTB, CWF19L1, UBE2B, URB1, MADCAM1, CREBZF, MIB1, DPM1, PTGER3, TNFRSF8, ZNF746, RCAN3, CDYL, IQSEC1, JUP, ZNF559, PLTP,
CSF1, KLRD1, ARHGAP26, MAF, DPCD, ITGB1, SLC25A26, SCARA3, PLAGL1, HNRNPU, EIF3D, SLFN5, ADAM12, CDC34, BNIPL, TRMT2B, CHTOP, RPS14, IGFBP6, CYB561A3, COL15A1, ATP6V1D, NAPA, SLC43A2, RNF170,
ENDOU, DKFZP666M039.1-201, SLC1A1, RNASE11, NUDT15, MKLN1, MYH14, OGFR, NECTIN4, GPR87, TFCP2L1, NT5C2, CCDC80, TECPR1, FZD6, ZNF569, RPS8, ACOT4, NUSAP1, NLRP4, OR7A17, GAPVD1, MT-ND1, ZNF629, RAPGEF1,
KBTBD8, PLEKHA8, IL1R1, PTPN11, SEC13, SDCCAG8, FPR3, MRPL52, ATG7, PCSK2, STX11, CPM, ZSCAN22, MID1IP1, KRT23, GIMAP5, PODNL1, SLC16A4, H2AX, H4C4, KANK4, EFL1, CLIC5, SLX1B, ERI2,
FNTB, HNRNPDL, SLC5A6, CBX3, MBIP, PGGT1B, DYNC1H1, AMFR, TRIM34, MIGA1, EHD4, PSMB2, BCAT2, CYP1A1, EDEM3, SERPINB6, GFUS, H0YGG7_HUMAN, NT5C3A, CEACAM19, ATP1A2, PNN, STX16, FBLIM1, DYNLRB1,
MXRA5, ARID5B, SAR1B, SCN3A, TBC1D10B, WDR55, HEBP2, PRRC2C, RAD1, GNB4, MINDY3, CTTN, APEX1, NCAPH2, ARL8B, STRAP, DNAJA3, VASN, KCNMA1, SCARB2, THOC2, EIF6, ARSB, MUC5B, H2AC12,
PRKAG2, MAPKAPK5, HTR1D, CEP85, COL1A2, LSM5, PAK2, ATAD1, PPP6R3, RHPN2, GAGE2D, SNX13, MT1X, POMP, AJUBA, VPS18, B4E0Y9_HUMAN, CBX5, UPP1, GABARAPL1, LDLR, TNFAIP8, PPIL3, SERINC5, AHCY,
DLAT, DHDDS, PTGIR, TUFT1, PPM1G, FRS3, TMEM40, CHID1, CD109, SULT1A1, TMEM14B, UBASH3A, RALBP1, ZNF585B, FLAD1, RELL1, ENG, DLK1, CGB7, COL4A5, PGA3, PCK2, A2M, ZNF607, TMEM59,
NCAPD3, CEP63, ZNF134, RTN4, CA4, H3BN98_HUMAN, ODAPH, GSK3B, PLAT, ACKR3, PCDH12, LRP1, ZNF655, SOCS3, WDR33, EZR, TCF15, TGM2, DIO3, SCNN1G, TAAR1, TSPO, MMRN2, SNRNP70, ALAS2,
HSH2D, TNFSF15, PPP2R3C, RIPOR2, EPYC, CLN5, DAGLB, NEMP1, IGDCC3, XPOT, TRIM62, CPPED1, ABCG2, ILK, DTNBP1, ATP5F1C, PSMD10, MXD1, TRIM11, KRT19, FAM220A, GJB7, NSD3, BRAF, ZCCHC17,
VWA2, PRSS8, KIAA0319L, RAD54L2, MTERF4, SNX14, CCSER2, XRCC3, SH2D3A, RALGDS, FRMD3, ZYG11B, TRPM7, TRPC6, SSX1, EIF5A, MYBBP1A, MIS18BP1, MRPL34, NDRG3, NRSN2, C14orf180, COLEC10, YIF1A, CUL5,
DST, PGAP2, GLYR1, ECHDC2, PTRH1, MSH6, ANGPTL1, EFHD1, TFRC, AFF4, ZGRF1, RNF13, HIC2, ST3GAL3, UBB, SIGLEC6, MSTO1, UBE3C, SLC7A11, MPP1, UNC93B1, CXCR1, RAB1A, GJB1, FOXRED2,
TXN2, EPRS1, HMOX2, CMKLR1, CCDC120, GLMN, CDCA3, CALCRL, FCRLB, MAGED2, RSPO3, PNPLA8, MED10, KRT7, GSTA3, SNX17, TP63, NCKIPSD, UFSP2, EIF2S1, CCNL2, XPA, SYNCRIP, LRRC8D, CCL11,
KCNIP2, FBN2, SRSF3, MMP16, GUCY1A1, HYAL2, ANKRD17, GTF3C4, NXF1, UBR5, ABI2, BCKDHB, NOS3, EDEM2, MMP7, WDR11, CIAPIN1, CDC37, ECSCR, TM7SF3, ZNF432, DDX28, PEX14, ACP3, FBXL3,
PAPPA, ATG5, NGLY1, AP4S1, TMEM132A, FLVCR2, PCLO, RBM41, MYL12A, ZSWIM8, MSN, RPS17, CNKSR1, DNAJC10, PAMR1, RNF111, RNF146, SCARF1, NUP88, HAUS8, PPP4C, UBA2, LMBRD1, BAIAP2, POLR2J2,
RAG2, RPL14, ATG16L1, SASH1, KIFAP3, MT-ND6, NOTUM, RPLP1, IMPDH2, TMEM109, TNFSF18, ID1, ZNF48, CNN3, ZSCAN32, CEBPB, PHACTR2, THSD1, DEPDC5, B5MC82_HUMAN, CDK16, PZP, CLP1, KHNYN, DHX32,
GOLGA4, DHPS, RAF1, FARP1, MUC15, TLR4, TMEM140, H4C12, NUP214, CAMTA2, VPS13A, NUDT8, PPP6R2, NCOA7, CBR1, DNASE1, NDOR1, MT-ATP6, ZKSCAN3, CRISP3, CYREN, AP1S1, ADAM15, LCP1, OVOL1,
RIPK1, BCKDK, OXLD1, HSD17B7, TRIM56, RAD51, NNAT, KCNJ11, ERCC3, FKBP2, Q86TU3_HUMAN, IRF6, TRIML2, CSRP1, ACVR1, FMO5, PLCL2, PRLR, MS4A4A, CCNDBP1, FOXRED1, SLC35E3, GUCY2C, PSG9, BAIAP2L1,
POLR3B, SUCLG2, CRH, ZDHHC16, SNRPD1, SLC36A1, CYP4F12, CRABP2, SFN, NRK, PSME2, APOL4, BRD9, KLF11, ARHGEF5, ATP6V0A2, SNX1, MLST8, TUFM, TEK, SPRYD4, FLI1, SYNJ2BP, NR1D1, EXOC3L2,
IL6ST, SON, ZBTB1, TMLHE, ING5, EFNB1, PLEKHA5, RASA1, ASMTL, CTBS, NR1H2, VPS33B, SLC26A11, SLC7A7, DNAJA2, CYB5R3, SIRPA, FRAT2, FERMT2, PLEC, CHST2, ENO1, GALNT7, MAN2B1, SULT1A4,
CRYBA2, SNX18, HTR2C, FBXO31, ABCB9, KAT5, SUSD1, IPO13, SERAC1, THBS1, UBR1, SLC29A2, CFAP298, CDKAL1, POMGNT1, PPID, GLMP, RHOD, ITPRID2, YWHAZ, EEF1G, SOS2, UEVLD, LAMP2, XBP1,
PLIN2, TMBIM1, TRIML1, ARID3A, TIMM13, KMT2C, ST3GAL4, RPL35A, ITCH, ECE1, DLX5, SLC40A1, EBAG9, GNA12, ZNF281, FAM20A, CETN2, VPS35, RELL2, HOXB9, LBH, PSG11, NOL11, DMAP1, TRERF1,
CALHM5, ZBTB17, SLC25A5, DRC9, HSPA4, MLL4_HUMAN, TPCN1, KIR2DL3, HIGD1B, UBE2M, RPS13, ZC3H15, VPS39, PPP2R1A, SKIL, ZC3H11A, CLMN, PDE8A, SSUH2, H4C13, OTOGL, TBC1D4, SCNN1A, CALCA, TLR6,
ALCAM, GRHL2, GAPDH, ZRANB1, SSR1, WDR70, PRPF39, STARD3, SLC38A1, H0YNI0_HUMAN, GRIK3, SBNO1, TRIM25, MYLK, SAMHD1, PHKG2, LPAR6, GNLY, NGRN, H4C6, CSNK1D, PARD6G, AKT2, TMEM258, TSKU,
MT-ND5, FRAS1, SEC23B, SLC25A36, SLC49A4, LGR5, RPS25, P2RY2, SERPINB8, PHLDA2, TMEM139, TRMT1, ENTPD1, UBA1, CTNS, HECTD4, OCM, NDE1, DIMT1, FGFR1, EPM2AIP1, KIT, KLHL27, EIF2S2, ADGRE1,
PLCXD1, QPRT, CAMSAP1, ZNF740, ELSPBP1, EDNRB, CHRAC1, ADD2, POLDIP3, PKN2, RNF144B, NHERF1, CYB5D1, CCZ1, NDUFA13, DYNLT4, ABHD14B, STRIP1, CREB3L2, PAQR8, SCO1, TNFRSF21, HNRNPF, GTF2F2, IFNA2,
CAST, TRHR, LMAN1, TRIM52, EMC6, PRPF40A, PLRG1, GPR137, SRPRA, COPZ1, KCNJ8, ADPRM, DHX38, FOLR2, TPM4, MNAT1, GIMAP4, AKAP17A, PLOD1, FGGY, RPS28, FOXO1, CASP5, ANKRD46, DUS3L,
EMC8, H1-1, TLL2, ARHGEF39, CYP4V2, EHBP1, KCTD21, ABI3BP, MFAP4, MKNK1, ACSS1, ARF4, PSAT1, SERPINB13, SELENOW, CYB5R2, TWIST1, POP7, BET1, GM2A, ZNF8, CSRP2, NF1, DMD, MS4A7,
MESD, ADAM9, AVEN, ATG4C, CSNK1E, FEM1A, STRBP, RGMB, MACROH2A1, NXT1, UBE2N, STEAP3, BMPR1A, CNNM4, GRB2, ADRA1D, RNPEP, FTSJ3, JAG1, ARHGEF6, CDC14B, ESM1, AFAP1L2, CDC23, CGB5,
MRC1, SRRM2, ZNF654, OXGR1, UBE2D3, KRTAP1-5, PUM1, RNF181, VSIG4, BMAL2, SLC35D2, SDC4, DUSP18, IL22RA2, CYFIP1, ZNF26, MCTP2, LAMA5, MYO9A, TNFSF13B, EMD, BACH1, ARHGEF3, H4C1, SLC11A2,
FCGR3A, PTP4A2, UCP2, MOCS1, INTS5, MAGEL2, RPS2, KDM4A, CNBP, EPG5, FNDC3A, PELI1, CASS4, COBL, TTLL4, CDS1, ARMH4, ACOT9, KANK2, UNC119B, DENND5A, BMP1, UQCRH, SH3BGRL2, CAPZA1,
AUNIP, DDX54, AK3, POF1B, ETS2, FBXW7, NDUFA5, SFXN4, TRMU, MIGA2, FMR1, WDR75, RAB12, TPBG, PHLPP2, C14orf93, NT5E, MME, LARP6, PPIH, MCOLN3, AKAP8L, CC2D1B, SKP2, FBXW5,
ECD, GALK2, CD69, SLC12A9, DERL3, ASAP2, BLVRA, TACR1, DNAJB11, C6orf120, TGIF1, SCFD1, CHSY3, UBTF, HPGD, CHTF8, THOC5, TTC8, FBXO33, ADAMTS18, ZNF19, RORA, PIK3R1, FLNB, DYNC2H1,
LTV1, BLOC1S4, IDH1, SLC35F6, PFKFB4, MEF2A, POLD3, DNPEP, CCDC47, PICALM, NLRX1, NDUFA10, RIOK2, AGAP1, ANKRD9, ARL8A, TXLNG, ACOT2, TBC1D20, USP4, NOTCH4, PABPC4, SQSTM1, COQ8B, TNIK,
SRP54, PRRG4, SRSF6, ODR4, AGO1, CYP4B1, GPAA1, SCD, SIRT7, PAK1, KRT83, CALML4, ZNF420, ACTR6, DENND1A, CSTF3, CYTH3, ZNF823, HBG1, PTGFR, ZNF117, CAVIN1, RPS23, ST3GAL5, HPS5,
COL6A3, CLDN7, CASP4, ESRP2, GPBAR1, MAP2K6, HNRNPAB, NDUFS2, HERPUD2, RANBP10, ITSN1, L3MBTL3, DPP9, ILRUN, B4GALT7, TMED5, SOCS4, MAN1B1, VWF, NOP9, UPK3B, LEPROTL1, OXSM, SMOC2, MECP2,
ACTN4, COL7A1, CLEC4M, NUDT14, SESN1, ADAR, TTC1, ZNF354C, TAF9, RFC1, CNOT4, TMCO1, GPCPD1, HTR1B, XKRX, UBE2Q2, DHX30, ALG13, LGALS14, EMB, MOV10, SPRY4, NAAA, GOLPH3, MYCL,
SEC61A1, SERPINE1, DDHD2, PSG5, ITGB6, EIF4ENIF1, AHCYL1, MUC5AC, ADAM10, HERPUD1, FIBIN, LNPEP, ADHFE1, ARF1, CCND3, RRM2B, YAP1, SLC19A1, SEL1L3, NR3C1, TRIM2, MPHOSPH10, LSR, AOC1, SENP5,
TRPV6, CCND1, THTPA, KISS1, NUDT4, NAIF1, UTP4, TLR9, ACP2, MCM10, LRRC1, RNF31, H4C3, DDX31, EPHX2, CPVL, OBI1, ZDBF2, FOXF1, PRPF38A, RANBP6, WT1, RPS26, SACK1D, SLC27A1,
RPRD1A, NAA40, EPC1, SLC7A8, FAM120B, ATG10, TM2D2, RIC1, PTAFR, ICAM4, TFB2M, STAP2, ALPG, YBX3, PSG8, PKN1, TMEM100, CALM2, RBM22, C4orf46, GSTO1, NPY4R, IL2, BSPRY, DEFB4B,
IGFBP5, COQ7, PLK1, BCO2, NUCB1, HGSNAT, TINAGL1, CCDC97, TCP11L1, CAND1, ZNF213, GRPEL2, ARMC1, UNC45A, DYRK2, ACER2, ZDHHC13, TMT1A, TMEM178A, DNAJB6, PMM2, SAYSD1, ZNF513, XXYLT1, RPL6,
ARFRP1, CALHM4, DEDD, SALL2, CRACR2B, RPS29, BUB1B, SP7, CCAR1, MTG1, TNS4, HACE1, DEFB4A, UQCC4, C11orf68, NOC2L, TGFBR1, FECH, PGK1, HGS, CXXC5, ABCB7, NCBP1, AADACL2, SPRR1B,
GTSE1, NECTIN3, CATSPERB, ST3GAL1, MYC, SSX2B, ENO2, NEBL, NOG, NFKBIZ, TMEM45B, ST6GAL1, ZNF205, SHTN1, LIPG, SLURP1, SMOX, MSC, ANGPTL4, EMC1, IDO1, ZZZ3, TXNDC17, INPP5F, TLCD1,
EML2, STAG1, B3GALT1, CCDC93, MMP26, GRPEL1, SRPX, SENP7, SLC16A5, FETUB, ATP5F1B, CCND2, H4C9, UBA3, ERVFRD-1, PCCA, SMAD7, CEP135, POT1, TLR3, LIG1, IARS2, CD209, CORO1B, MYADML2,
COX15, SLC29A1, ALS2CL, L2HGDH, RPTOR, ACER3, DACT1, SLC25A46, TCAF1, TES, BCL2A1, HTR7, DMTF1, EFEMP2, STRA13, TACR3, C8orf44, H3BML4_HUMAN, PPARD, PLCB2, EXOSC10, UNC50, NMI, LGALSL, SULT1A3,
S100A6, SLC31A2, VCAM1, TINF2, ARPC1B, ELOA, CLCN7, SPTLC1, POGZ, SAMD4A, SLC5A3, G3BP2, MRPL37, ALDH4A1, UQCRC1, MASTL, ADCY4, RABAC1, QSOX1, RAB17, PDE4D, VPS53, ODF2L, NOL10, EIF4EBP2,
SREBF1, COTL1, AIF1L, SIL1, HBG2, GLP1R, MT-ND4L, TMEM184C, HACL2, CAPG, TMEM176B, FSTL3, NSFL1C, MFSD8, AIMP2, SDSL, RASSF7, ACKR2, GAA, NKD1, ORMDL3, UBXN1, WNT4, PGAP3, MNT,
SPINT2, C2orf15, ZC3H7A, ARB2A, FCN3, FBN1, GOLPH3L, UBE2J2, PKP3, CGB8, CUX1, GIMAP6, DOCK1, NFX1, LAMTOR2, SPATS2L, PARD6B, GTF2IRD2, DCTN2, TEX22, FLT4, WBP2, CAPN6, CCL13, FNDC3B,
SPINT1, WIPF2, POGK, BRMS1, PI3, CSH2, WWOX, TFG, GPRC5C, WWTR1, ZNF35, SMTN, CHCHD1, KCNE5, FNBP1, USP36, EIF2AK2, TRA2B, TAF6, IDH3B, SCN1B, RBM23, GCK, YWHAE, UBA52,
PCDHB11, ZNF529, DGCR2, RNF17, RHOT2, NLE1, RDH11, RNF216, H2BC13, SNX2, CRNKL1, OSBP, CCSAP, KCTD14, DPH7, XAF1, INO80E, GLT8D1, TYW1, ZNF22, BUB3, PRELID1, FDX1, PAPOLA, DHRS4,
LUM, GPD1L, CYRIB, DHCR24, VPS54, EDC3, ADGRE5, SLC1A4, ZNF565, NASP, CNN1, PTGER2, PLIN3, MEN1, PRG2, HPS3, SP140, USP14, SNRNP48, LYPD3, SLC44A2, PTPRE, EDNRA, APOL5, FGF22,
PXN, CREM, SAE1, GH2, NPFFR2, ASNSD1, CCDC22, ATOSB, ZNF625, TNFAIP2, CWC22, POU2F3, NEDD9, NOSTRIN, PSMD1, PRMT6, CFD, ACOX1, NYNRIN, COL6A1, PPP1R16A, DPP8, ITGB8, SHCBP1, KDR,
CSTF2T, ZNF613, PTPRB, ANKRD33, SEC16B, GRHL1, NKIRAS1, H1-0, IRAG1, METTL13, C2orf42, AGTR1, SLC26A2, LSG1, ZNF444, TLE2, SLC35B2, STAT3, CDK11B, TMEM88, HPGDS, SPARC, RPL10, MAP3K3, MAGEA11,
PARN, LEP, UBXN2A, EPN2, SLC30A5, ERBB3, PIP4K2A, PTPN9, SLC9A1, VIM, CBR3, TXNRD2, NCAPG, CGA, PNO1, CTCF, TLE5, NOB1, RARS2, B3GAT3, ABI1, TIMP2, ZNF581, SPG7, ARHGAP17,
LIPA, GP1BB, APLP2, GPRC5B, SEMA4A, TWF1, CDON, FGFR2, DEPDC1B, PCYOX1, BMP4, HGF, NCK2, CD36, ENOSF1, FIP1L1, LAMC3, EGFR, TMEM43, PIK3R2, NPM1, MEX3D, ROBO1, TRIM16, SYDE1,
CTSA, RPS21, TLR8, RNF25, ACVRL1, HLA-G, REXO2, SLC2A4RG, PPP1CB, CRAT, MYB, DYNC1LI2, RBL2, ESRRG, SPON2, CMA1, ABCA12, H3-4, SBF2, MORF4L2, SCCPDH, YRDC, COL16A1, RFC3, POGLUT1,
HUWE1, ARRDC4, LHX4, CPNE2, PCID2, ATP6V0E2, TAPBPL, RBPJ, REV1, H4C8, PDE12, ATP6V0E1, ANXA8L1, CLCN2, APH1B, IL36B, WNT2, ANTXR2, NTHL1, CFLAR, GJB3, WASHC4, P2RX2, TEX261, RPL8,
MVD, PFKFB3, MPC1, ANXA5, RAB5A, PERP, OPRK1, USP24, CNPY4, WDR41, GRAMD2B, RNASE6, TREML2, PEX19, MAN1A2, VGLL1, GOLGA3, INPP5B, ACAP2, CYBRD1, MAPK7, GJA9, CALM1, TRIM51, NAGA,
NCAPH, SLC30A2, ORC4
